Dworschak-Punetha neurodevelopmental syndrome
Homo sapiens, GenCC gene-disease validity submissions

Identifier: MONDO:0859260

Genes (1):
- PLXNA1 (plexin A1): limited (autosomal recessive, Ambry Genetics); strong (autosomal recessive, Labcorp Genetics (formerly Invitae)) PMID:34054129; limited (autosomal recessive, G2P) PMID:34054129; strong (autosomal dominant, PanelApp Australia) PMID:34054129
